# Progressive ptosis

Organism: Homo sapiens
Source: Human Phenotype Ontology gene annotations

A progressive form of ptosis.

Genes with this phenotype in their diseases (7):
- GIPC1 (GIPC PDZ domain containing family member 1): Oculopharyngodistal myopathy (ORPHA:98897, very frequent)
- NOTCH2NLC (notch 2 N-terminal like C): Oculopharyngodistal myopathy (ORPHA:98897, very frequent)
- PABPN1 (poly(A) binding protein nuclear 1): oculopharyngeal muscular dystrophy 1 (OMIM:164300, 6/6)
- ABCD3 (ATP binding cassette subfamily D member 3): Oculopharyngodistal myopathy (ORPHA:98897, very frequent)
- LRP12 (LDL receptor related protein 12): Oculopharyngodistal myopathy (ORPHA:98897, very frequent)
- NUTM2B-AS1 (NUTM2B antisense RNA 1): Oculopharyngodistal myopathy (ORPHA:98897, very frequent)
- RILPL1 (Rab interacting lysosomal protein like 1): Oculopharyngodistal myopathy (ORPHA:98897, very frequent)

Identifier: HP:0007838
Synonyms: Progressive drooping of upper eyelid
Parent terms: is a Ptosis
